regulation of megakaryocyte differentiation
Xenopus laevis, Gene Ontology annotations

Any process that modulates the frequency, rate or extent of megakaryocyte differentiation.

Identifier: GO:0045652
Parent terms: is a regulation of myeloid cell differentiation
Regulates: regulates megakaryocyte differentiation
Child terms with annotated genes: negative regulation of megakaryocyte differentiation (2); positive regulation of megakaryocyte differentiation (2)
Aspect: biological process
Evidence codes: ISS sequence or structural similarity

Genes annotated directly (2):
- prmt1.L (protein arginine methyltransferase 1 L homeolog): acts upstream of or within, ISS
- prmt1.S (protein arginine methyltransferase 1 S homeolog): acts upstream of or within, ISS

Further genes annotated to more specific terms (2):
mturn.S pithd1.L
